Organism: Homo sapiens
Source: Enrichr library Rummagene transcription factors
Set type: gene sets mined from supplementary tables of open-access papers
Resource: https://rummagene.com/

Genes (51):
ACTA2 AK5 ANK2 ANXA5 ARMC9 ARSB ATOSB BBS12 CALU CD63 CRTAP CRYAB CUBN DNAI3 DRAM1 ECM1 EVC FBN1 FDXR GNG11 GPX8 HTRA1 IKBIP KCTD4 LRP1
LRRK2 MRAS MSRB3 OSTM1 PCDHGB7 PDLIM2 PKD2 PMP22 PROS1 PTCHD4 RHOJ RHOQ SAT2 SDC3 SESN1 SHISA4 SIRPA SLC16A4 SPARC SPP1 SUGCT SYDE1 TIGAR TNFAIP6 VCAN
WWTR1

Gene set: PMC9397613-can-21-1692 Supplementary Table S8 - 12 supps8-12.xlsx-S12 Gene expression-TP53-Supplementary Table 12 Gene Expression Correlating With TP53 sgRNA Enrichment TP53
Study: PMC9397613
